yolk sac mesoderm
Mus musculus, Alliance of Genome Resources curated wild-type expression

Identifier: EMAPA:16087
Parent terms: is a extraembryonic mesoderm; part of yolk sac
Child terms with annotated genes: blood island (66)
Aspect: anatomical structure

Genes expressed here (39):
- Cdh5 (cadherin 5): (TS11, RNA in situ) PMID:8555485
- Egfl7 (EGF-like domain 7): (TS10, knock-in reporter) PMID:9986727; (TS11, RNA in situ) PMID:15162510; 1 more
- Tcf12 (transcription factor 12): (TS11, RNA in situ) PMID:15018808
- Ccnd2 (cyclin D2): (TS11, RNA in situ) PMID:9603423; (TS10, RNA in situ) PMID:9603423
- Bmp4 (bone morphogenetic protein 4): (TS11, RNA in situ) PMID:11566864; (TS11, RNA in situ) PMID:27061115; 1 more
- Snai2 (snail family zinc finger 2): (TS11, knock-in reporter) PMID:9659933
- Tal1 (T cell acute lymphocytic leukemia 1): (TS11, RNA in situ) PMID:9028937; (TS10, RNA in situ) PMID:9028937
- Runx1 (runt related transcription factor 1): (TS11, RNA in situ) PMID:22392989
- Elk3 (ETS transcription factor ELK3): (TS11, RNA in situ) PMID:11287193
- Tec (tec protein tyrosine kinase): (TS10, RNA in situ) PMID:9419413
- Hbb-bh1 (hemoglobin Z, beta-like embryonic chain): (TS11, RNA in situ) PMID:9028937; (TS11, RNA in situ) PMID:16263786
- Ifitm1 (interferon induced transmembrane protein 1): (TS10, RNA in situ) PMID:14516695
- Ccnd3 (cyclin D3): (TS10, RNA in situ) PMID:9603423
- Fgf3 (fibroblast growth factor 3): (TS11, RNA in situ) PMID:7684245
- Chst15 (carbohydrate sulfotransferase 15): (TS11, RNA in situ) PMID:17051481
- Smad1 (SMAD family member 1): (TS11, RNA in situ) PMID:11566864
- Vezf1 (vascular endothelial zinc finger 1): (TS10, RNA in situ) PMID:9986727
- Ric8a (RIC8 guanine nucleotide exchange factor A): (TS10, immunohistochemistry) PMID:21069829
- Cxcr4 (C-X-C motif chemokine receptor 4): (TS11, RNA in situ) PMID:10479460
- Kdr (kinase insert domain protein receptor): (TS10, RNA in situ) PMID:7647376; (TS10, RNA in situ) PMID:7768172; 5 more
- Flvcr1 (feline leukemia virus subgroup C cellular receptor 1): (TS11, RNA in situ) PMID:18258918
- Cnbp (cellular nucleic acid binding protein): (TS11, RNA in situ)
- Ahnak (AHNAK nucleoprotein): (TS11, immunohistochemistry) PMID:14516657; (TS11, RNA in situ) PMID:11284963
- Gata3 (GATA binding protein 3): (TS11, immunohistochemistry) PMID:28232602
- Mapk3 (mitogen-activated protein kinase 3): (TS10, immunohistochemistry) PMID:12925581
- Cd34 (CD34 antigen): (TS11, immunohistochemistry) PMID:7528578
- Vegfa (vascular endothelial growth factor A): (TS11, knock-in reporter) PMID:10433823
- Bmp7 (bone morphogenetic protein 7): (TS11, RNA in situ) PMID:10079236
- Hhex (hematopoietically expressed homeobox): (TS10, RNA in situ) PMID:9389666
- Tbx3 (T-box 3): (TS11, RNA in situ) PMID:8853987
- Lmo2 (LIM domain only 2): (TS10, RNA in situ) PMID:9028937; (TS11, RNA in situ) PMID:9028937
- Flt1 (FMS-like tyrosine kinase 1): (TS11, knock-in reporter) PMID:8875071; (TS11, RNA in situ) PMID:8573716
- Grn (granulin): (TS11, RNA in situ) PMID:12889069
- Smad5 (SMAD family member 5): (TS11, RNA in situ) PMID:11566864
- Mapk1 (mitogen-activated protein kinase 1): (TS10, immunohistochemistry) PMID:12925581
- Epor (erythropoietin receptor): (TS11, RNA in situ) PMID:9328451; (TS11, immunohistochemistry)
- Thbd (thrombomodulin): (TS11, knock-in reporter) PMID:8681807
- Igf2 (insulin-like growth factor 2): (TS11, RNA in situ) PMID:1964408
- Slc2a1 (solute carrier family 2 (facilitated glucose transporter), member 1): (TS11, RNA in situ) PMID:1289053

Further genes annotated to more specific terms (51):
Abcg2 Ablim1 Aff1 Brpf1 Cited2 Cited4 Dppa3 Eomes Epb42 Epo Erg Fn1 Foxf1 Foxh1 Gata1 Gcnt2 Hba Hba-x Hbb-b1 Hbb-b2 Hbb-y Ifitm3 Ikzf1 Ikzf2 Inka1
Itga2b Jdp2 Lrp2 Mmp9 Mmrn2 Ms4a3 Notch1 Pecam1 Ran Rasip1 Reln Runx2 Runx3 Sgpl1 Slc39a8 Slc43a1 Smox Sox17 Sox18 Sox7 Tek Tmem14c Tmod1 Tspan32 Vps26a
Zfpm1
